Gene list: ADAMTSL4-AS1
Species: Homo sapiens
Database: Enrichr library lncHUB lncRNA Co-Expression
Set type: genes whose expression correlates most with the named gene across public RNA-seq samples
Resource: https://amp.pharm.mssm.edu/lnchub/

Genes (100):
- ABCA6 (ATP binding cassette subfamily A member 6)
- MCL1 (MCL1 apoptosis regulator, BCL2 family member)
- ADGRD1 (adhesion G protein-coupled receptor D1)
- LST1 (leukocyte specific transcript 1)
- C1R (complement C1r)
- FUOM (fucose mutarotase)
- MMP19 (matrix metallopeptidase 19)
- PXDC1 (PX domain containing 1)
- SGCG (sarcoglycan gamma)
- TYROBP (transmembrane immune signaling adaptor TYROBP)
- RASGRP4 (RAS guanyl releasing protein 4)
- ANXA8L1 (annexin A8 like 1)
- HLX (H2.0 like homeobox)
- NLRC4 (NLR family CARD domain containing 4)
- C5AR1 (complement C5a receptor 1)
- C1S (complement C1s)
- PROSER2 (proline and serine rich 2)
- C20orf141 (chromosome 20 open reading frame 141)
- TNFRSF1B (TNF receptor superfamily member 1B)
- IL15RA (interleukin 15 receptor subunit alpha)
- HSPA12B (heat shock protein family A (Hsp70) member 12B)
- PILRA (paired immunoglobin like type 2 receptor alpha)
- C1orf162 (chromosome 1 open reading frame 162)
- CASP4 (caspase 4)
- DPYD (dihydropyrimidine dehydrogenase)
- SPI1 (Spi-1 proto-oncogene)
- DOK2 (docking protein 2)
- MAP3K8 (mitogen-activated protein kinase kinase kinase 8)
- C1RL (complement C1r subcomponent like)
- NCF4 (neutrophil cytosolic factor 4)
- APOL3 (apolipoprotein L3)
- JDP2 (Jun dimerization protein 2)
- VEGFD (vascular endothelial growth factor D)
- ARNT (aryl hydrocarbon receptor nuclear translocator)
- FOLR2 (folate receptor beta)
- METRNL (meteorin like, glial cell differentiation regulator)
- C1QA (complement C1q A chain)
- TNFRSF1A (TNF receptor superfamily member 1A)
- RHOD (ras homolog family member D)
- RNF149 (ring finger protein 149)
- PDLIM2 (PDZ and LIM domain 2)
- CD160 (CD160 molecule)
- EMILIN2 (elastin microfibril interfacer 2)
- CD300LF (CD300 molecule like family member f)
- SIGLEC1 (sialic acid binding Ig like lectin 1)
- CFD (complement factor D)
- S100A10 (S100 calcium binding protein A10)
- MYO1F (myosin IF)
- MRC1 (mannose receptor C-type 1)
- DPEP2 (dipeptidase 2)
- ADAP2 (ArfGAP with dual PH domains 2)
- SCARA5 (scavenger receptor class A member 5)
- TUBB6 (tubulin beta 6 class V)
- RHOG (ras homolog family member G)
- MEFV (MEFV innate immunity regulator, pyrin)
- EXOSC7 (exosome component 7)
- LILRB2 (leukocyte immunoglobulin like receptor B2)
- FES (FES proto-oncogene, tyrosine kinase)
- NCF2 (neutrophil cytosolic factor 2)
- RASSF1 (Ras association domain family member 1)
- LILRA5 (leukocyte immunoglobulin like receptor A5)
- MARCO (macrophage receptor with collagenous structure)
- ADAMTSL4 (ADAMTS like 4)
- CYTH4 (cytohesin 4)
- PSG3 (pregnancy specific beta-1-glycoprotein 3)
- C19orf38 (chromosome 19 open reading frame 38)
- USP15 (ubiquitin specific peptidase 15)
- OSCAR (osteoclast associated Ig-like receptor)
- CFP (complement factor properdin)
- PSG4 (pregnancy specific beta-1-glycoprotein 4)
- CDA (cytidine deaminase)
- DCUN1D3 (defective in cullin neddylation 1 domain containing 3)
- C2 (complement C2)
- CD302 (CD302 molecule)
- CD300C (CD300c molecule)
- NABP1 (nucleic acid binding protein 1)
- BMP1 (bone morphogenetic protein 1)
- ANXA8 (annexin A8)
- TMEM239 (transmembrane protein 239)
- STX11 (syntaxin 11)
- CLEC3B (C-type lectin domain family 3 member B)
- CD209 (CD209 molecule)
- LYVE1 (lymphatic vessel endothelial hyaluronan receptor 1)
- MEDAG (mesenteric estrogen dependent adipogenesis)
- LILRB3 (leukocyte immunoglobulin like receptor B3)
- RBMS1 (RNA binding motif single stranded interacting protein 1)
- MKNK1 (MAPK interacting serine/threonine kinase 1)
- AIF1 (allograft inflammatory factor 1)
- MYO18A (myosin XVIIIA)
- CD248 (CD248 molecule)
- HK3 (hexokinase 3)
- OLFML1 (olfactomedin like 1)
- VSIR (V-set immunoregulatory receptor)
- FMNL1 (formin like 1)
- MLKL (mixed lineage kinase domain like pseudokinase)
- SERPING1 (serpin family G member 1)
- EHBP1L1 (EH domain binding protein 1 like 1)
- MS4A4A (membrane spanning 4-domains A4A)
- PLAC9 (placenta associated 9)
- CD14 (CD14 molecule)
